Organism: Homo sapiens
Source: RegNetwork

Targets (4):
GDF5, INTS1, ASCC2, HTR1A

Regulator: DEAF1 (DEAF1 transcription factor)
